Organism: Homo sapiens
Source: miEAA, NPInter mature

microRNAs (60):
hsa-miR-645, hsa-miR-25-3p, hsa-miR-3155a, hsa-miR-15b-3p, hsa-miR-759, hsa-miR-3123, hsa-miR-1260a, hsa-miR-361-3p, hsa-miR-520a-3p, hsa-miR-615-3p, hsa-miR-1260b, hsa-miR-515-3p, hsa-miR-29c-3p, hsa-miR-16-1-3p, hsa-miR-484, hsa-miR-4310, hsa-miR-107, hsa-miR-2278, hsa-miR-573, hsa-miR-518a-3p, hsa-miR-1276, hsa-miR-4270, hsa-miR-3133, hsa-miR-4275, hsa-miR-4311,
hsa-miR-15a-3p, hsa-miR-29b-2-5p, hsa-miR-424-3p, hsa-miR-583, hsa-miR-1266-5p, hsa-miR-629-3p, hsa-miR-539-5p, hsa-miR-524-3p, hsa-miR-527, hsa-miR-195-3p, hsa-miR-499a-3p, hsa-miR-519e-3p, hsa-miR-1207-3p, hsa-miR-103a-2-5p, hsa-miR-29a-3p, hsa-miR-525-3p, hsa-miR-6838-5p, hsa-miR-510-5p, hsa-miR-548d-3p, hsa-miR-2115-3p, hsa-miR-940, hsa-miR-599, hsa-miR-219a-1-3p, hsa-miR-1179, hsa-miR-3154,
hsa-miR-1324, hsa-miR-1911-3p, hsa-miR-1301-3p, hsa-miR-514b-3p, hsa-miR-3190-5p, hsa-miR-520d-3p, hsa-miR-654-3p, hsa-miR-1283, hsa-miR-493-3p, hsa-miR-497-3p

microRNA set: BSDC1
